# hypochromic anemia

Organism: Homo sapiens
Source: Rat Genome Database disease ontology annotations
Evidence codes: IAGP association of genotype and phenotype; ISO sequence orthology

An anemia that is characterized by a decrease in the ratio of the weight of hemoglobin to the volume of the erythrocyte. As a result, the red cells have an area of central pallor which is increased in size. The leading cause is iron deficiency.

Genes annotated directly (4):
- SLC11A2 (solute carrier family 11 member 2): IAGP PMID:16439678; ISO PMID:9241278; ISO PMID:9448300
- FAS (Fas cell surface death receptor): IAGP from ClinVar PMID:25741868
- YARS1 (tyrosyl-tRNA synthetase 1): IAGP from ClinVar PMID:25741868
- AARS1 (alanyl-tRNA synthetase 1): IAGP from ClinVar PMID:25741868

Further genes annotated to more specific terms (44):
- IL6 (interleukin 6)
- UNC93B1 (unc-93B1 regulator of TLR signaling)
- TNF (tumor necrosis factor)
- IREB2 (iron responsive element binding protein 2)
- SOX5 (SRY-box transcription factor 5)
- MPO (myeloperoxidase)
- HAMP (hepcidin antimicrobial peptide)
- C1QA (complement C1q A chain)
- SLC29A3 (solute carrier family 29 member 3)
- CRYBA1 (crystallin beta A1)
- CST3 (cystatin C)
- KAT5 (lysine acetyltransferase 5)
- CRP (C-reactive protein)
- LRP2 (LDL receptor related protein 2)
- ATP7A (ATPase copper transporting alpha)
- ALAS2 (5'-aminolevulinate synthase 2)
- HP (haptoglobin)
- CDK13 (cyclin dependent kinase 13)
- HFE (homeostatic iron regulator)
- SOD1 (superoxide dismutase 1)
- GPX1 (glutathione peroxidase 1)
- F7 (coagulation factor VII)
- MB (myoglobin)
- GLDC (glycine decarboxylase)
- APP (amyloid beta precursor protein)
- KRAS (KRas proto-oncogene, GTPase)
- CUL4B (cullin 4B)
- IRX5 (iroquois homeobox 5)
- SLC4A1 (solute carrier family 4 member 1 (Diego blood group))
- GSR (glutathione-disulfide reductase)
- ITGA2 (integrin subunit alpha 2)
- COL17A1 (collagen type XVII alpha 1 chain)
- PLA2G6 (phospholipase A2 group VI)
- PON1 (paraoxonase 1)
- RNU6ATAC (RNA, U6atac small nuclear)
- ECHS1 (enoyl-CoA hydratase, short chain 1)
- TF (transferrin)
- FN1 (fibronectin 1)
- TFRC (transferrin receptor)
- GNB2 (G protein subunit beta 2)
- STEAP3 (STEAP3 metalloreductase)
- HCFC1 (host cell factor C1)
- PTEN (phosphatase and tensin homolog)
- TMPRSS6 (transmembrane serine protease 6)

Identifier: DOID:11759
Synonyms: chloroses; chlorosis; hypochromic anemias
Parent terms: is a anemia
Child terms with annotated genes: hypochromic microcytic anemia (45)
